# dipeptidase activity

Organism: Drosophila melanogaster
Source: Gene Ontology annotations
Aspect: molecular function
Evidence codes: IBA biological aspect of ancestor; IDA direct assay; IEA electronic annotation; ISS sequence or structural similarity

Catalysis of the hydrolysis of a dipeptide.

Genes annotated directly (7):
- CG10098 (uncharacterized protein): enables, IEA
- CG2200 (uncharacterized protein): enables, IEA; ISS
- CG42750 (uncharacterized protein): enables, IEA; IBA
- CG44837 (uncharacterized protein): enables, IEA; IBA
- CG6154 (uncharacterized protein): enables, IEA; IBA
- Cndp2 (Cytosolic non-specific dipeptidase 2): enables, ISS
- Dip-B (Dipeptidase B): enables, IDA PMID:6810870

Further genes annotated to more specific terms (1):
- Dip-C (Dipeptidase C)

Identifier: GO:0016805
Parent terms: is a exopeptidase activity
Child terms with annotated genes: metallodipeptidase activity (4); proline dipeptidase activity (1)
